Secondary Trigeminal Neuralgia
Homo sapiens, Harmonizome dataset DisGeNET Gene-Disease Associations

Link: https://www.disgenet.org/browser/0/1/0/C0393787
Set type: disease
Association: gene-disease associations curated from genetic association studies
Measurement: genetic association by data aggregation from genome-wide association and other genetic association studies

Genes (12):
- TNF (tumor necrosis factor)
- MAPK9 (mitogen-activated protein kinase 9)
- MAPK8 (mitogen-activated protein kinase 8)
- CALCA (calcitonin related polypeptide alpha)
- FOS (Fos proto-oncogene, AP-1 transcription factor subunit)
- IL1B (interleukin 1 beta)
- GFAP (glial fibrillary acidic protein)
- GRIN1 (glutamate ionotropic receptor NMDA type subunit 1)
- AIF1 (allograft inflammatory factor 1)
- MAPK3 (mitogen-activated protein kinase 3)
- MAPK1 (mitogen-activated protein kinase 1)
- PRKCG (protein kinase C gamma)
